ATP biosynthetic process
Danio rerio, Gene Ontology annotations

The chemical reactions and pathways resulting in the formation of ATP, adenosine 5'-triphosphate, a universally important coenzyme and enzyme regulator.

Identifier: GO:0006754
Synonyms: ATP anabolism; ATP biosynthesis; ATP formation; ATP synthesis
Parent terms: is a nucleoside triphosphate biosynthetic process; is a purine ribonucleotide biosynthetic process; is a purine ribonucleoside triphosphate biosynthetic process; is a ATP metabolic process
Child terms with annotated genes: proton motive force-driven ATP synthesis (7)
Aspect: biological process
Evidence codes: IMP mutant phenotype

Genes annotated directly (1):
- mrpl24 (mitochondrial ribosomal protein L24): involved in, IMP PMID:32344152

Further genes annotated to more specific terms (7):
mt-atp8, atp5f1e, si:dkey-22n8.3, atp5f1c, si:ch211-140m22.7, si:dkey-21c1.4, atp5mf
